Organism: Homo sapiens
Source: Enrichr library Elsevier Pathway Collection
Set type: genes taking part in a curated pathway
Resource: http://www.transgene.ru/disease-pathways/

Genes (41):
- AMH (anti-Mullerian hormone)
- BRAF (B-Raf proto-oncogene, serine/threonine kinase)
- CREB1 (cAMP responsive element binding protein 1)
- CYP11A1 (cytochrome P450 family 11 subfamily A member 1)
- CYP17A1 (cytochrome P450 family 17 subfamily A member 1)
- CYP19A1 (cytochrome P450 family 19 subfamily A member 1)
- FSHR (follicle stimulating hormone receptor)
- FST (follistatin)
- GATA4 (GATA binding protein 4)
- GATA6 (GATA binding protein 6)
- GNAS (GNAS complex locus)
- GNRH1 (gonadotropin releasing hormone 1)
- GRB2 (growth factor receptor bound protein 2)
- HSD17B1 (hydroxysteroid 17-beta dehydrogenase 1)
- HSD3B2 (hydroxy-delta-5-steroid dehydrogenase, 3 beta- and steroid delta-isomerase 2)
- IGF1 (insulin like growth factor 1)
- IGF1R (insulin like growth factor 1 receptor)
- IGF2 (insulin like growth factor 2)
- IGFBP1 (insulin like growth factor binding protein 1)
- INS (insulin)
- IRS1 (insulin receptor substrate 1)
- ITPR1 (inositol 1,4,5-trisphosphate receptor type 1)
- LDLR (low density lipoprotein receptor)
- LHCGR (luteinizing hormone/choriogonadotropin receptor)
- MAP2K1 (mitogen-activated protein kinase kinase 1)
- MAP2K2 (mitogen-activated protein kinase kinase 2)
- MAPK1 (mitogen-activated protein kinase 1)
- MAPK3 (mitogen-activated protein kinase 3)
- NR5A1 (nuclear receptor subfamily 5 group A member 1)
- PLCB1 (phospholipase C beta 1)
- PRKAR1A (protein kinase cAMP-dependent type I regulatory subunit alpha)
- RAF1 (Raf-1 proto-oncogene, serine/threonine kinase)
- RASGRF1 (Ras protein specific guanine nucleotide releasing factor 1)
- RBP4 (retinol binding protein 4)
- SHBG (sex hormone binding globulin)
- SHC1 (SHC adaptor protein 1)
- SOS1 (SOS Ras/Rac guanine nucleotide exchange factor 1)
- SP1 (Sp1 transcription factor)
- SRD5A1 (steroid 5 alpha-reductase 1)
- STAR (steroidogenic acute regulatory protein)
- STRA6 (signaling receptor and transporter of retinol STRA6)

Gene set: Steroidogenesis Impairement in Polycystic Ovary Syndrome
